GO term: organophosphate ester transmembrane transporter activity
Species: Homo sapiens
Database: Gene Ontology annotations
Description: Enables the transfer of organophosphate esters from one side of a membrane to the other. Organophosphate esters are small organic molecules containing phosphate ester bonds.
Identifier: GO:0015605
Parent terms: is a transmembrane transporter activity
Child terms with annotated genes: nucleotide-sugar transmembrane transporter activity (14); acetyl-CoA transmembrane transporter activity (2); hexose phosphate transmembrane transporter activity (3); nucleotide transmembrane transporter activity (32); coenzyme A transmembrane transporter activity (3); ABC-type fatty-acyl-CoA transporter activity (1); lysophospholipid:sodium symporter activity (2); phosphoenolpyruvate transmembrane transporter activity (1); thiamine pyrophosphate transmembrane transporter activity (2)
Aspect: molecular function
Evidence codes: IEA electronic annotation

Genes annotated directly: enables, IEA (4):
- SLC25A16 (solute carrier family 25 member 16)
- SLC25A41 (solute carrier family 25 member 41)
- SLC25A42 (solute carrier family 25 member 42)
- SLC25A43 (solute carrier family 25 member 43)

Further genes annotated to more specific terms (50):
ABCC11, ABCC4, ABCC5, ABCD1, ANKH, LRRC8A, MFSD2A, PANX1, SLC17A9, SLC19A1, SLC25A17, SLC25A19, SLC25A23, SLC25A24, SLC25A25, SLC25A31, SLC25A32, SLC25A33, SLC25A35, SLC25A36, SLC25A4, SLC25A47, SLC25A5, SLC25A51, SLC25A52,
SLC25A53, SLC25A6, SLC33A1, SLC35A1, SLC35A2, SLC35A3, SLC35A4, SLC35A5, SLC35B1, SLC35B2, SLC35B3, SLC35B4, SLC35C1, SLC35D1, SLC35D2, SLC35D3, SLC35D4, SLC35E3, SLC35G3, SLC37A1, SLC37A2, SLC37A4, SLC44A4, SLC46A2, SPNS1
